Organism: Caenorhabditis elegans
Source: WormEnrichr library PPI Hubs BioGRID 2018
Set type: interaction partners of the named gene

Genes (20):
vit-2, ZK1248.15, crt-1, nhr-6, rplp-0, vps-33.2, ftt-2, acdh-1, gly-8, endu-2, col-181, pal-1, rpl-12, tct-1, ant-1.1, F14E5.2, C06E1.9, tmem-135, fum-1, rps-20

Gene list: mat-3
